GO term: lamin depolymerization
Species: Caenorhabditis elegans
Database: Gene Ontology annotations
Description: The cell cycle process in which lamin is depolymerized.
Identifier: GO:0007078
Parent terms: is a protein depolymerization; is a mitotic cell cycle process; part of mitotic nuclear membrane disassembly
Aspect: biological process
Evidence codes: IMP mutant phenotype

Genes annotated directly (1):
- lpin-1 (LNS2/PITP domain-containing protein): involved in, IMP PMID:19494125
